Organism: Homo sapiens
Source: Harmonizome dataset CCLE Cell Line Gene CNV Profiles
Set type: cell line
Association: gene-cell line associations by copy number variation of gene across cell lines
Measurement: copy number variation by microarray

High copy number (960):
FOLH1, MIR3973, LYL1, CAPRIN1, NFIX, BAGE2, OR4A47, TRMT1, BAGE3, NRG1, OR4C13, TRIM51G, EDA, TRIM64C, IER2, CACNA1A, TRIM49B, LOC646813, OR4C45, LDLRAD3, STX10, OR4C12, NACC1, ABTB2, TPTE,
NAT10, BAGE4, LOC441601, SATB2, NRG1-IT3, MIR3667HG, LOC440040, FJX1, TRIM44, RGS13, RGS21, RGS1, RGS18, ISCA1, TUT7, C9orf153, MOV10L1, MLC1, SPATA31C2, CCDC200, TMEM106A, NBR1, CDK20, GADD45G, SECISBP2,
MIR3153, CKS2, SEMA4D, UNQ6494, S1PR3, SHC3, MIR4290, LOC286370, LINC01501, DIRAS2, MIR2117, NXNL2, MIR4289, LOC286238, SPIN1, ARL4D, CAT, ELF5, EHF, TENM2, LINC00910, LOC440173, CTSL3P, LOC494127, LOC100506834,
GAS1, LINC02872, CTSL, CTSLP8, SPATA31E1, LOC392364, GABARAPL3, ZBED4, LOC90834, BRD1, DAPK1, ETV4, GOLM1, PAMR1, MEOX1, NAA35, PRR5L, COMMD9, TRAF6, IFTAP, RAG2, RAG1, DUSP3, SOST, CFAP97D1,
MPP3, LOC389765, DHX8, NFIL3, LOC100129316, AUH, BAGE, CRELD2, IL17REL, PIM3, ZNF774, RNF122, DUSP26, MAK16, TTI2, POFUT3, FAM120AOS, FAM120A, FAM120A2P, WNK2, PHF2, TRA2B, LOC253573, IGF2BP2-AS1, ETV5,
DGKG, SLC5A9, MAP3K13, NMRAL2P, RGS2, MIR3910-1, MIR3910-2, ROR2, EHHADH-AS1, EHHADH, SLC28A3, DIPK2A, MIR548AQ, CD44, SLC1A2, ALG12, IQGAP1, KRTAP4-8, KRTAP4-7, ADIPOQ-AS1, IGF2BP2, SENP2, PAK2, CEP19, AGTPBP1,
SENP5, PIGX, TMEM41A, MELTF-AS1, LIPH, MELTF, ADIPOQ, SNORD2, KNG1, RO60, UCHL5, NCBP2, NCBP2AS2, PIGZ, LOC440704, DLG1-AS1, MIR4797, PLSCR2, PLSCR5, PLSCR4, PLOD2, PLSCR1, EPHB3, RTP1, DNAJB11,
FETUB, AHSG, CRYGS, TBCCD1, SNORD66, THPO, CHRD, MAGEF1, CLCN2, FAM131A, POLR2H, PAQR9, LOC100507389, LOC100289361, SLC9A9-AS1, CHST2, U2SURP, PPP3R2, RNF20, ZIC4, ZIC1, BDH1, APIP, MIR1343, PDHX,
TMEM38B, FYTTD1, TRPC1, P2RY13, RPL35A, PLS1, ST6GAL1, NRROS, GPR87, DVL3, ABCF3, HTR3D, ABCC5-AS1, MIR1224, ALG3, VWA5B2, AP2M1, CAMK2N2, EIF2B5, ABCC5, ECE2, HTR3E, NTRK2, EIF4G1, PSMD2,
SIAH2, SNORA81, MIR1248, SNORA63, SNORA4, PCYT1A, LINC00885, DYNLT2B, TM4SF19, TM4SF19-DYNLT2B, RNF168, UBXN7, SLC51A, ZDHHC19, SMCO1, DGAT2L6, WDR53, GPR171, P2RY14, ERICH6, LMLN, LSG1, FAM43A, PYDC2, TAL2,
FKTN, ATP13A3, MGC2889, GP5, TNK2, ATP13A5, PLAAT1, ATP13A3-DT, LRRC15, LINC00887, HES1, CPN2, TMEM44-AS1, TMEM44, CCDC50, CYLC2, SMC2, CRB1, ALDOB, ZNF189, BAAT, MRPL50, PGAP4, RTP4, RPL39L,
ZBTB41, SST, MASP1, C3orf70, RTP2, VPS8, LOC100131635, BCL6, ZNF462, RAD23B, KLF4, GRIN3A, PLPPR1, AGTR1, CPA3, CPB1, STMND1, MIR922, LRCH3, IGSF10, RUBCN, ATR, MIR5186, P2RY12, PCOLCE2,
LINC02877, HTR3C, NAALADL2-AS3, CLRN1, CLRN1-AS1, ALK, WWTR1-AS1, RFC4, EIF4A2, OPA1-AS1, IGBP1, C1orf53, LHX9, TMEM14EP, XXYLT1, ECT2, PFN2, LOC646903, ANKUB1, COMMD2, RNF13, NCEH1, TM4SF4, WWTR1, SPATA16,
GMNC, TM4SF1, TM4SF18, PARL, EIF2A, SERP1, DRC9, MAP6D1, LOC100507391, UTS2B, OSTN, FSD1L, OR13C8, OR13C3, OR13F1, OR13C4, CLDN16, TMEM207, OR13C9, NIPSNAP3B, NIPSNAP3A, LOC286367, OR13D1, CLDN1, DENND1B,
ANKRD18DP, F13B, ASPM, DHX36, GPR149, MME, USP14, THOC1, ARHGEF26, PPP2R3A, ROCK1P1, VPS37D, P2RY1, THAP1, COLEC12, RAP2B, MIR4469, RNF170, MUC20, GYG1, HLTF-AS1, HLTF, HPS3, CP, OPA1,
BAG4, LGALS9, MBNL1-AS1, ARHGEF26-AS1, AADACL2, AADACP1, SMIM19, STX1A, DNAJC30, MED12L, BUD23, LOC647323, DPPA2P3, TMEM212, GHSR, TNFSF10, ACAP2, SELENOT, KLHL24, TSC22D2, LOC100507537, SLITRK3, MIR4789, PEX5L, LPP-AS2,
FLJ42393, P3H2, SLC33A1, GMPS, YEATS2, NEK7, MIR4522, WSB1, CHRNA6, TGFBR1, SHOX2, RSRC1, SEC61B, ALG2, PLCH1, COL15A1, USP13, ZNF639, MFN1, GNB4, ACTL6A, NDUFB5, MRPL47, KCNMB3, LSM1,
VDAC3, DKK4, POLB, TYMS, TYMSOS, CLUL1, MBNL1, HOOK3, TM2D2, HTRA4, SLC20A2, SERPINI2, IL1RAP, MIR944, ANP32B, KSR1, TBC1D3P5, CHRNB3, SUCNR1, AADAC, TCIM, PLD1, SNAR-I, MCCC1, DCUN1D1,
B3GNT5, LAMP3, ATP11B, GALNT12, HRG, TRIM59, KLHL6, SFRP1, ANKS6, GINS4, GOLGA7, GPAT4, TTC14, CCDC39, ABCA1, LRFN5, SSR3, MFSD1, MIR3919, KCNAB1-AS2, RARRES1, KCNAB1-AS1, GFM1, LXN, IQCJ,
KCNAB1, ZMAT3, MLF1, DDX59, KIF14, IDO1, YES1, LRRC77P, PPY2P, ZBBX, PLAT, IDO2, ASH2L, STAR, TIPARP, TIPARP-AS1, OR13C5, SLC66A1LP, PTX3, PA2G4P4, LINC00886, POTEA, PLEKHA2, TDRD7, TMOD1,
PDCD10, BCHE, TRMO, KCNU1, HEMGN, NCBP1, XPA, NOS2, LYRM9, LOC286359, TRIM14, CETN1, NANS, FNTA, FOXE1, HGSNAT, POMK, SERPINI1, RPL22L1, EIF5A2, KPNA4, SCARNA7, PABPC5, C3orf80, IFT80,
MIR15B, MIR16-2, SMC4, TBL1XR1, ADAM9, PPFIA4, ADIPOR1, PCAT6, MYOG, ADORA1, CYB5R1, KDM5B, BTG2-DT, BTG2, CHIT1, CHI3L1, TMEM183A, DPP10-AS1, MIR486-1, NKX6-3, IL12A, B3GALNT1, DNAJC19, ARL14, FXR1,
OTOL1, MIR569, LPP, NLK, PYY2, PPM1L, ZBED6, FMOD, OPTC, PRELP, SNORA77, LAX1, LINC00260, ATP2B4, SPTSSB, VEPH1, NUTM2G, GOLIM4, MIR551B, ENOSF1, EIF4EBP1, TMEM168, MSANTD3, ZNF277, AP3M2,
ATP13A4, SLC71A3P, CTSV, GAS2L1P2, CCNL1, LINC00881, LINC00880, STX17, OR13C2, ERP44, STX17-AS1, RABIF, LOC148709, MGAT4EP, MSANTD3-TMEFF1, SNRPE, ZC3H11A, CFHR5, CCDC180, TSTD2, PHLDA3, TNNT2, LAD1, WDR49, TNNI1,
IKBKB, PROCA1, LINC00578, TEX10, TBC1D2, PPP1R12B, KRT18P55, TPRG1-AS2, TPRG1, CORO2A, LEKR1, SNHG33, MCF2L2, SCHIP1, IQCJ-SCHIP1, MISO1, ZNF510, SLC2A2, TNIK, ADAM2, DDHD2, NMD3, ADAM18, CFHR2, SAMTOR,
MORC4, ADAM32, FNDC3B, LOC441454, FLJ46066, SOX2, SOX2-OT, LOC100499484, SUGT1P4-STRA6LP-CCDC180, TMEM9, IGFN1, HABP4, LOC100130964, SDF2, SUPT6H, SULT2B1, TMEM97, IFT20, SEBOX, MIR4723, VMA12, VTN, SLC7A14, LINC01014, KLHL12,
GABBR2, LSMEM1, IFRD1, LOC441455, PRXL2C, KCNMB2, GOT1L1, LOC100132781, ZNF782, FBXO45, DOCK4, ZNF703, SYK, ADRB3, UNC5D, EGFEM1P, ZMAT4, DLG1, ASCL5, CACNA1S, PKP1, ZNF367, FGF12, CDC14B, SARM1,
NLGN1, LOC158434, SLC13A2, SPAG5-AS1, SPAG5, RSKR, ALDOC, BLTP2, HSD17B3, SLC35D2, PLPP5, KIF21B, CLDN11, TNFAIP1, POLDIP2, SKIL, PRKCI, MYBPH, LETM2, NSD3, RIMBP3, TMEM191B, PI4KAP1, INVS, NR4A3,
KAT6A, RAB11FIP1, BRF2, ADGRA2, LOC728024, LINC00092, TACC1, LOC158435, MIR548M, UNC119, PIGS, FOXN1, INAVA, GPR25, CAMSAP2, MIR548Q, GPR160, LOC100128164, SAMD7, SEC62, LRRIQ4, APOD, SLC46A1, ANK1, LINC03042,
TFRC, TAF9B, TP63, TENT5D, PLPBP, ERLIN2, LOC100507346, TBX22, MIR4328, ITM2A, RTL3, P2RY10, LPAR4, GPR174, CYSLTR1, ERCC6L2-AS1, MB21D2, LRRC34, LRRC31, PHC3, LINC00954, TTC32, MIR4735, ERCC6L2, CFHR4,
LINC01192, PPP1R2, RARS1, FBLL1, PANK3, MIR103A1, MIR103B1, MIR2278, WWC1, OTUD6A, AWAT2, MIR676, ACTRT3, MYNN, TERC, LOC220729, FBP1, FBP2, MIR4291, MIR3074, MIR24-1, MIR23B, MIR27B, PGK1, SLC44A1,
LAPTM4A, NUTM2F, ZNF169, BARX1, PTPDC1, FANCC, RHOB, SH3BGRL, BRWD3, HMGN5, KCNT2, LOC100130691, HNRNPA3, MIR3128, NFE2L2, AGPS, NALF2, MIRLET7D, MIRLET7A1, MIRLET7F1, LINC02603, PGAM4, COX7B, MAGT1, ATP7A,
PJA1, MIR3914-2, MIR3914-1, LOC100132077, SDHAP1, EPHX1, GALNT17, ATRX, UBQLN1, IDNK, SI, LINC00324, AURKB, AOPEP, MIR4535, PFAS, CTC1, SLC71A2, FGF16, SDC1, TMEM107, BORCS6, MIR4521, EFNB1, RPS6KA6,
TAFA5, MATN3, RMI1, MIR7-1, HNRNPK, QNG1, MIR1911, MIR1298, GKAP1, PUM2, KLHL4, LINC01310, FRMD3, FRMD8P1, POU3F4, YIPF6, LAS1L, ZC3H12B, CYLC1, CHM, SPIN4, RPS26P11, SNORA35, MIR1264, MIR1912,
MIR764, MAGEE1, CDX4, NAP1L6P, NAP1L2, AMER1, ASB12, STARD8, HDX, IARS1, RLIM, LINC00475, LOC100128076, SPTLC1, MIR448, EDA2R, SNORA84, MIR3651, MAP2K4P1, PABPC1L2B, PABPC1L2A, PBDC1, NOL8, MTMR8, AR,
HEPH, OPHN1, ZC4H2, OMD, NXT2, SNORD96B, MIR3978, CALN1, MIR545, MIR374A, XIST, MIR374C, MIR374B, ZCCHC13, MIR421, TRPC5, TRPC5OS, FLJ44635, PIN4, ERCC6L, RTL5, MIR223, MIR4670, LINC01278, GUCY2F,
KCNE5, TMEM164, NAP1L3, FAM133A, SLC16A2, JPX, NEXMIF, LOC100128361, BICD2, ANKRD19P, IPPK, ALG13, DCX, CAPN6, KIF27, GCNA, CXCR3, RPS4X, CITED1, MIR4329, AMOT, PHKA1, DACH2, EFL1P1, ZCCHC12,
ZNF484, TTC3P1, MAGEE2, ACSL4, ZAP70, FGD3, NINJ1, SUSD3, CARD19, FGFR1, ASPN, FTX, P2RY4, AWAT1, PDZD11, CXorf65, MED12, LOC100132741, SNX12, OGT, IL2RG, LINC00891, FOXO4, NLGN3, INGX,
HDAC8, ZNF711, UBE2DNL, OGN, PSMD10, VSIG4, DOCK11, LONRF3, NAALADL2, MID2

Low copy number (1080):
PGBP, CDYL, NBPF15, SIGLEC12, SLC25A24, MIR1468, UBR2, RBFA, PARD6G-AS1, ELK2AP, SNAR-H, ADNP2, PARD6G, DUSP22, ARHGEF9, SHROOM4, SRGAP2B, GBE1, AKT3, NRN1, CFDP1, SYT10, ALG10, LIN52, PPP1R3G,
MIR3691, C1orf94, FAM217A, FAM50B, TMEM200A, NIPAL1, LOC388692, RPP40, SCARNA27, EEF1E1, BLOC1S5, EEF1E1-BLOC1S5, PIP5K1P1, HULC, COMMD8, SLC35B3, SSR1, PRP4K, SNRNP48, ECI2, MAML3, GRM7, NFXL1, PLCB4, YARS2,
CNGA1, DSP, TXNDC5, BMP6, RIOK1, RREB1, CAGE1, TFAP2A, TFAP2A-AS1, MIR5689, LINC00518, ECE1, ATP10D, GABRA4, TEX56P, TOMM20, SNORA14B, CORIN, DNM1L, PKP2, TUBB2B, LINC01011, TUBB2A, LOC100507194, BPHL,
NQO2, HTATSF1P2, RIPK1, LY86, GABRG1, FAM86HP, MIR4645, SERPINB9, SERPINB9P1, SERPINB6, GABRA2, GARIN6, SERPINB1, COX7B2, FGD4, LINC01630, GPHRB, LTAP1, RPS27, SLC39A1, RAB13, JTB, CRTC2, CREB3L4, GJA8,
PDIA3P1, PRKAB2, CFAP141, MIR190B, HYDIN2, LYRM4, LOC100506207, LOC653513, PFN1P2, NBPF9, WRNIP1, CHD1L, CD1C, MIR554, CGN, CD1A, LOC646268, ZNF687, PI4KB, RFX5, ETV3, CYCSP52, ETV3L, INSRR, SH2D2A,
ACP6, CRABP2, MRPL24, METTL25B, ISG20L2, LINC01600, HDGF, PRCC, TIPE2, TNFAIP8L2-SCNM1, SEMA6C, FCRL4, CHTOP, S100A13, S100A14, S100A16, S100A1, S100A5, S100A6, LOC654342, ILF2, NPR1, S100A4, S100A3, S100A2,
VPS72, PARD3B, SCNM1, LYSMD1, TMOD4, PSMD4, PIP5K1A, TXK, PXDC1, HAX1, DENND4B, EIF1AX, RPS6KA3, SCARNA9L, MIR23C, MAP7D2, SLC27A3, GATAD2B, TPM3, PDHA1, IL6R, FMO5, MIR5087, CDH2, SPRR2G,
SPRR2F, SPRR2C, LELP1, PRR9, PEX11B, RBM8A, GNRHR2, PHKA2-AS1, PHKA2, HJV, ITGA10, TXNIP, POLR3GL, ANKRD34A, LIX1L, LY86-AS1, OR10K2, GALNT13, CD1B, SELENBP1, FOXC1, F13A1, GABRB1, MIR765, LRRC71,
FCRL1, FCRL2, FCRL3, CD5L, NES, BCAN, ARHGEF11, POGZ, H3C13, IRF4, FCRL5, S100A7, S100A7P3, S100A7A, S100A8, LORICRIN, PGLYRP3, S100A12, PGLYRP4, RPTN, S100A10, TCHHL1, S100A11, CBLL2, YY2,
MBTPS2, SMPX, PHEX-AS1, KLHL34, CNKSR2, AQP10, ATP8B2, LOC729609, UBAP2L, PEMT, NUP210L, SV2A, BOLA1, H2BC21, H2AC21, H2AC20, OTUD7B, MTMR11, SF3B4, LINGO4, LOC728989, RIIAD1, OAZ3, CELF3, SPRR3,
SPRR4, SPRR1A, C2CD4D, THEM5, THEM4, LOC100132111, C3orf36, LCE6A, SMCP, IVL, PLEKHO1, LCE1B, LCE1A, FCGR1A, SRPRB, SPRR1B, SPRR2E, SPRR2D, SPRR2A, SPRR2B, MOSPD2, FANCB, HS1BP3, NUDT17, RS1,
CDKL5, BEND2, SCML1, RBBP7, TXLNG, PIAS3, POLR3C, CD160, GLIDR, PRPF3, GCNT2, MCL1, ECM1, ADAMTSL4, FALEC, MIR4257, TARS2, CTSS, ENSA, GPHRA, CTSK, GOLPH3L, OR6K6, OR6N2, OR6N1,
OR6K2, FAM9C, ANXA9, OR10T2, OR10R2, OR10K1, CDC42SE1, BNIPL, C1orf56, MLLT11, MINDY1, OR10Z1, OR10X1, OR6P1, CD1E, GABPB2, CD1D, MIR9-1HG, MIR9-1, TTC24, NAXE, GPATCH4, HUS1B, HAPLN2, BGLAP,
NTRK1, PEAR1, RDH14, GJA5, SNAPIN, RUVBL1, TCHH, ARX, SCARNA23, CXorf58, ZFX-AS1, SUPT20HL2, SUPT20HL1, ZFX, EIF2S3, SAT1, PRDX4, FLG, CIART, CA5B, INE2, ZRSR2, TUFT1, RHBG, GEMIN8,
LINC01203, PHEX, SMS, BCLAF3, ACKR4, UBA5, NPHP3, TSACC, PAQR6, C1orf54, RAB7A, LOC653712, ACAD9, VHLL, SMG5, GLMP, TMEM79, RPN1, LINC01565, CA14, APH1A, ANP32E, MRPL9, RYK, CDV3,
BFSP2, TF, SEC61A1, PDZK1, AMOTL2, ANAPC13, MIR4788, KY, CEP63, MIR548AX, S100G, ANKRD35, RNF115, MCM2, TPRA1, ATXN3L, GS1-600G8.3, FOXQ1, FOXF2, MIR214, DNM3OS, MIR3120, MIR199A2, PIGC, RPRD2,
CERS2, VAMP4, MYOC, METTL13, TMSB4X, MNDA, OR6K3, GEN1, RAD51AP2, MSGN1, HORMAD1, SELE, TNFSF4, TNFSF18, PRDX6, TLR7, LOC730159, ANKRD45, KLHL20, BCL9, PMF1, PMF1-BGLAP, NT5C1B, NT5C1B-RDH14, MEF2D,
PSMB4, IQGAP3, CCT3, HRNR, PTCHD1, KLHL15, APOO, DDX53, CRNN, AP1S2, FLG2, CA5BP1, BMX, COL22A1, EGFL6, TRAPPC2, RAB9A, CHRNB2, THADA, DNAJB8-AS1, DNAJB8, LOC90246, GATA2, CFAP92, SPTA1,
TDRKH, VPS45, DNAJC13, ABTB1, SCML2, RAI2, PPEF1, MIR4768, SYAP1, H2BC20P, PODXL2, KBTBD12, MSL3, HCCS, TRH, FASLG, TMCC1-DT, SUCO, C1orf105, TOP1P1, FMO2, FMO6P, SETDB1, EVA1A, GORAB,
METTL18, PRUNE1, SMC6, SNORD47, SNORD44, SNORD81, SNORD80, ZBTB37, GAS5, SNORD77, SNORD74, SNORD75, SNORD78, SNORD79, SNORD76, GAS5-AS1, GP9, ASTE1, CENPL, OSR1, MIR4757, LCE2D, LCE3A, COL18A1, KRTCAP2,
MAGEB6, CNBP, PPP4R3C, MIR557, MIR92B, MUC1, THBS3, MTX1, LCE5A, CRCT1, TRIM46, GRPR, CLTRN, ACE2, RAB43, SHE, GLRA2, ISY1, ISY1-RAB43, UBE2Q1, TCEANC, OFD1, PMVK, TDRD10, CKS1B,
MIR4258, ACP3, PYGO2, PBXIP1, SHC1, ZBTB7B, ADAM15, DCST1, EFNA4, EFNA3, LOC100505666, DCST2, MIR4264, SNX27, SLCO2A1, NHS, REPS2, NUP210P1, TXNRD3, NBPF14, SDHC, CFAP126, MPZ, TASL, AMELX,
PRRX1, MRPS21, CREG1, MIR1295A, MIR1295B, FMO3, AIM2, FIRRM, SCYL3, IFI16, PRRC2C, SELL, HMCES, COPG1, RHO, H1-8, VSNL1, RGS4, EFCC1, PYHIN1, RC3H1, RGS5, MPC2, PIK3R4, SLC9C2,
COL6A4P2, TIPRL, ANKRD36BP1, SFT2D2, DARS2, LCE4A, LCE2A, SLC25A44, SEMA4A, SSR2, MAGEB18, VENTXP1, DCAF8L1, MAGEB10, LOC100505918, XCL2, POLA1, XCL1, ASB11, VEGFD, PIGA, EFNA1, ADAR, LENEP, NPHP3-AS1,
LCE1F, FLAD1, MIR5704, KPRP, RORC, SLC19A2, TOPBP1, CCDC181, BLZF1, TMCC1, CTPS2, C3orf22, CHST13, KLF15, OR4C3, MAEL, POGK, ILDR2, TADA1, NIT1, KLHDC9, B4GALT3, PFDN2, UFC1, ARHGAP30,
USF1, NECTIN4, DEDD, USP21, PPOX, TSTD1, FCER1G, TOMM40L, MIR5187, APOA2, ADAMTS4, NDUFS2, NR1I3, PCP4L1, SNORA7B, MBD4, IFT122, OR10J3, OR10J1, CADM3-AS1, ACKR1, CADM3, FMO4, FMO1, GMDS-DT,
LINC01142, LINC01133, GK, TAB3, DUSP23, CFAP45, FTHL17, CRP, VSIG8, LINC00624, NUF2, HSD17B7, H1-10-AS1, H1-10, MYCN, MYCNOS, SERPINC1, MIR556, CCDC190, C1orf226, SPATA46, UHMK1, FCRLB, DUSP12, RASAL2-AS1,
MIR4654, MUC13, COL6A6, SNORA58, ADCY10, TOR3A, SCARNA4, OR6Y1, EXOC2, RUSC1-AS1, RCSD1, SNORA80E, RXFP4, RIT1, RUSC1, MIR548I1, KHDC4, FCRLA, ARHGEF2, CLK2, ENTREP3, SCAMP3, FDPS, RAB25, LAMTOR2,
RPL31P11, MIR555, MEX3A, UBQLN4, TBX19, MAGEB2, MAGEB3, MAGEB1, MAGEB4, CYRIA, FLJ23867, GBA1, DPM3, SLC50A1, F5, AGBL2, FNBP4, PLXNA1, UROC1, ZXDC, CFAP100, ALDH1L1-AS1, OR4X1, OR4X2, OR4S1,
OR4B1, FMO9P, LRRTM1, STYXL2, SLAMF7, ITLN1, LY9, GPA33, ITLN2, F11R, OR10J5, APCS, ATP1B1, LOC100505795, NTMT2, MIR3119-1, MIR3119-2, KCNJ10, PIGM, TAGLN2, FCRL6, IGSF9, ATP1A2, DCAF8, SUMO1P3,
PEA15, TRAPPC12, CASQ1, NHLH1, MIR3658, LCE2B, LOC440700, ROPN1B, DPT, PLXND1, SH2D1B, LOC100506023, SEC16B, RNASEH1, ADI1, RNASEH1-DT, GPR161, NUDT16, LOC339874, NUDT16L2P, ATP2C1, MRPL3, SNX4, OSBPL11, OLFML2B,
LINC00626, FAM20B, MIR5092, HEG1, SYT11, GON4L, FAM86JP, ALG1L1P, PKLR, HCN3, LMNA, ASH1L-AS1, POU5F1P4, DCAF8L2, PDK3, ACOT9, GPM6B, LCE2C, GBA1LP, CEP350, KCNN3, LINC01304, CD247, STX6, CHST11,
FAM78B, MIR921, CHCHD6, ALDH1L1-AS2, SLC41A3, NCSTN, MIR5002, POU2F1, NR0B1, SLAMF6, RPL32P3, PTPMT1, KBTBD4, FAM180B, NDUFS3, C1QTNF4, MTCH2, MIR3121, FCER1A, CD84, IER5, KIAA0040, TNN, PEX19, IGSF8,
KCNJ9, SNHG28, SLAMF8, MRPS14, TMCO1, LMX1A, KCNS3, UAP1, LOC730102, UMPS, RPS7, MGLL, TEX35, ANGPTL1, MIR4424, C1orf220, ZNF148, LCE1C, LINC01699, NPHS2, MYT1L-AS1, SCARNA3, LCE3E, S100A9, QSOX1,
SH3KBP1, EEFSEC, GPR52, ADGRG2, NUP160, ALDH1L1, PXDN, COPA, EFCAB12, ATF6, ZXDB, CCDC14, ROPN1, MIR488, SLAMF1, ASH1L, ACBD6, RALGPS2, MSTO1, COLEC11, ITGB5, MR1, SLC12A8, MPZL1, KPLCE,
INTS3, MYLK-AS1, TOR1AIP1, FAM9B, FAM9A, ACAD11, NPHP3-ACAD11, DDX1, VCX3B, SELP, YY1AP1, VCX3A, DNM3, PSMG4, ZXDA, PPIAL4E, EPHA3, VANGL2, CACYBP, KIRREL1, DCAF6, UBA1, INE1, USP11, CDK16,
RBM10, NDUFB11, SLC22A23, ARNT, HSPBAP1, SLC49A4, CD86, LOC100129550, GOLGB1, IQCB1, MYLK4, MAP3K15, SPIN2A, MIR3125, LOC100506474, ASB9, LINC01249, MIR4770, LOC100288814, SLAMF9, RXRG, ALDH9A1, MIR4262, NTSR2, LOC389906,
CFP, ARAF, SNORA11C, TMEM18, ILDR1, LINC01115, MIR198, PARP14, DTX3L, PARP15, LRRC58, SLC15A2, EAF2, RABL3, NDUFB4, HGD, RASAL2, STXBP5L, GPR156, UBQLN2, GOLGA6L4, TEX55, LINC00570, MYLK, BRINP2,
CELF1, LOC400940, SOX11, NR1I2, USP51, MAGEH1, MIR4536-1, FOXR2, DDR2, LINC01546, MXRA5, SLC25A21, TIMP1, LINC01545, SYN1, RGN, ZNF157, ELK1, ZNF182, ZNF41, MIR4769, JADE3, MIR221, MIR222, CFAP91,
CYS1, KLF11, COX17, UPK1B, B4GALT4, KPNA1, WDR5B, FAM162A, MIX23, CSTA, CASR, ARGFX, SPIN2B, TRIB2, LHX4, ODC1, SNORA80B, FCGR2A, PDIA6, DDB2, NR1H3, ACP2, PACSIN3, ARFGAP2, KCNF1,
E2F6, KIAA1614, OR5H14, OR5AC2, OR5H1, RAB6B, RIOX2, KLF8, SNORD67, MIR5582, RAPSN, PSMC3, CCDC80, SLC35A5, CD244, SILC1, LOC285768, CD200R1L, MYBPC3, MADD, MGST3, TLR8-AS1, TLR8, NOS1AP, ABL2,
LRRC52, LPIN1, HCLS1, TAGLN3, MIR567, C3orf52, PDIA5, ZNF674-AS1, ZNF674, RP2, UXT, UXT-AS1, CXXC1P1, SLC9C1, GCSAM, TMPRSS7, LOC100506274, KIFAP3, RRM2, MIR4261, GRHL1, OR5H15, POPDC2, PLA1A, PARP9,
ADCY5, OR5H2, ANOS1, SPIN3, UQCRBP1, OR5H6, MIR651, RRAGB, CSTPP1, CD200R1, MIR4429, LRATD1, IGSF11-AS1, ATP6V1C2, SLC66A3, PBX1, NR5A2, CPSF3, ITGB1BP1, IAH1, FAM47B, GSK3B, GABRR3, LRP4-AS1, GPR143,
ALAS2, PAGE5, PAGE2, VCF2, PAGE3

Gene set: HCC95
